# abnormal Harderian gland morphology

Organism: Mus musculus
Source: Mouse Genome Informatics, Mammalian Phenotype annotations of single-gene genotypes

any structural anomaly of the retroocular sebaceous gland found within the orbit of mammals that possess a nictitating membrane (third eyelid); the chief products of the gland vary between different groups of vertebrates, and epithelial cells possess granules or vacuoles whose contents may be mucous, serous or lipid; in rodents, the Harderian gland is especially large and secretes lipids (by a merocrine mechanism), melatonin and porphyrins; ascribed functions include a role in lubrication and protection for the eyeball and nictitating membrane (by lipids), photoprotection (by porphyrin), photoreception (by regulation of the incidence of light on the retina), and thermoregulation (in some rodents) of the sebaceous gland located behind the eyeball that excretes fluid that facilitates movement of the nictitating membrane

Genes whose perturbation gives this phenotype (2):
- Prlr (prolactin receptor): Prlr<tm1Cnp>/Prlr<tm1Cnp> PMID:11133844
- Rarg (retinoic acid receptor, gamma): Rarg<tm1Ipc>/Rarg<tm1Ipc> PMID:8388780; Rarg<tm1Blt>/Rarg<tm1Blt> PMID:7631783

Further genes annotated to more specific terms (17):
- Aldh1a3 (aldehyde dehydrogenase family 1, subfamily A3)
- Atad5 (ATPase family, AAA domain containing 5)
- Brip1 (BRCA1 interacting protein C-terminal helicase 1)
- Ctnnb1 (catenin beta 1)
- Ece1 (endothelin converting enzyme 1)
- Fgf10 (fibroblast growth factor 10)
- Fign (fidgetin)
- Gli3 (GLI-Kruppel family member GLI3)
- Helq (helicase, POLQ-like)
- Ing2 (inhibitor of growth family, member 2)
- Mitf (melanogenesis associated transcription factor)
- Otx1 (orthodenticle homeobox 1)
- Pinx1 (PIN2/TERF1 interacting, telomerase inhibitor 1)
- Rab27a (RAB27A, member RAS oncogene family)
- Rxra (retinoid X receptor alpha)
- Tbrg1 (transforming growth factor beta regulated gene 1)
- Vsx2 (visual system homeobox 2)

Identifier: MP:0005248
Parent terms: is a abnormal merocrine gland morphology
Child terms with annotated genes: abnormal Harderian gland pigmentation (3); absent Harderian gland (4); increased Harderian gland tumor incidence (6); abnormal Harderian gland size (5)
